# glycerol dehydrogenase (NAD+) activity

Organism: Dictyostelium discoideum
Source: Gene Ontology annotations
Aspect: molecular function
Evidence codes: IBA biological aspect of ancestor

Catalysis of the reaction: glycerol + NAD+ = glycerone + H+ + NADH.

Genes annotated directly (2):
- DDB_G0273437 (hypothetical protein): enables, IBA
- DDB_G0273503 (hypothetical protein): enables, IBA

Identifier: GO:0008888
Parent terms: is a oxidoreductase activity, acting on the CH-OH group of donors, NAD or NADP as acceptor
